16239301-Table1
Homo sapiens, Harmonizome dataset GeneSigDB Published Gene Signatures

Study: PMID:16239301
Link: http://genesigdb.org/genesigdb/signaturedetail.jsp?signatureId=16239301-Table1
Set type: PubMedID
Association: gene-PubMedID associations by PubMedID of publication reporting gene signature
Measurement: association by data aggregation

Genes (73):
- ADCY9 (adenylate cyclase 9)
- ADORA1 (adenosine A1 receptor)
- AGPAT3 (1-acylglycerol-3-phosphate O-acyltransferase 3)
- AP1G1 (adaptor related protein complex 1 subunit gamma 1)
- APOD (apolipoprotein D)
- ARHGDIA (Rho GDP dissociation inhibitor alpha)
- ASAH1 (N-acylsphingosine amidohydrolase 1)
- ATP11B (ATPase phospholipid transporting 11B (putative))
- B3GNT3 (UDP-GlcNAc:betaGal beta-1,3-N-acetylglucosaminyltransferase 3)
- BCLAF1 (BCL2 associated transcription factor 1)
- C3 (complement C3)
- CA12 (carbonic anhydrase 12)
- CAP2 (cyclase associated actin cytoskeleton regulatory protein 2)
- CARD9 (caspase recruitment domain family member 9)
- CD36 (CD36 molecule (CD36 blood group))
- CFB (complement factor B)
- CLDN8 (claudin 8)
- CPNE3 (copine 3)
- CRAT (carnitine O-acetyltransferase)
- CSPP1 (centrosome and spindle pole associated protein 1)
- CUEDC1 (CUE domain containing 1)
- CX3CR1 (C-X3-C motif chemokine receptor 1)
- DHRS2 (dehydrogenase/reductase 2)
- DLG1 (discs large MAGUK scaffold protein 1)
- EFNB2 (ephrin B2)
- FUT4 (fucosyltransferase 4)
- GOLGA8A (golgin A8 family member A)
- HIBCH (3-hydroxyisobutyryl-CoA hydrolase)
- HLA-A (major histocompatibility complex, class I, A)
- INPP4B (inositol polyphosphate-4-phosphatase type II B)
- KIF3A (kinesin family member 3A)
- KLF5 (KLF transcription factor 5)
- KYNU (kynureninase)
- MALT1 (MALT1 paracaspase)
- MLLT3 (MLLT3 super elongation complex subunit)
- MYCL (MYCL proto-oncogene, bHLH transcription factor)
- MYRIP (myosin VIIA and Rab interacting protein)
- NBPF10 (NBPF member 10)
- NCOA1 (nuclear receptor coactivator 1)
- NDNF (neuron derived neurotrophic factor)
- NLGN1 (neuroligin 1)
- NPR3 (natriuretic peptide receptor 3)
- NR1D2 (nuclear receptor subfamily 1 group D member 2)
- NUMA1 (nuclear mitotic apparatus protein 1)
- PIK3R1 (phosphoinositide-3-kinase regulatory subunit 1)
- PLA2R1 (phospholipase A2 receptor 1)
- PLAAT4 (phospholipase A and acyltransferase 4)
- PLEC (plectin)
- PPFIA1 (PPFI scaffold protein A1)
- PRDX2 (peroxiredoxin 2)
- PTK6 (protein tyrosine kinase 6)
- RAD23A (RAD23 nucleotide excision repair protein A)
- RAD23B (RAD23 nucleotide excision repair protein B)
- RHOBTB3 (Rho related BTB domain containing 3)
- RMND1 (required for meiotic nuclear division 1 homolog)
- S100A6 (S100 calcium binding protein A6)
- SCAMP1 (secretory carrier membrane protein 1)
- SEMG1 (semenogelin 1)
- SERPINB1 (serpin family B member 1)
- SLC25A36 (solute carrier family 25 member 36)
- SLPI (secretory leukocyte peptidase inhibitor)
- SOX4 (SRY-box transcription factor 4)
- SPIN1 (spindlin 1)
- SRSF6 (serine and arginine rich splicing factor 6)
- STARD13 (StAR related lipid transfer domain containing 13)
- STK4 (serine/threonine kinase 4)
- TRA2A (transformer 2 alpha homolog)
- TSPAN12 (tetraspanin 12)
- TTC3 (tetratricopeptide repeat domain 3)
- TYRP1 (tyrosinase related protein 1)
- UFL1 (UFM1 specific ligase 1)
- UGCG (UDP-glucose ceramide glucosyltransferase)
- WSB1 (WD repeat and SOCS box containing 1)
